dental crowding
Homo sapiens, Harmonizome dataset HPO Gene-Disease Associations

Overlapping teeth within an alveolar ridge. (Human Phenotype Ontology, HP_0000678)

Link: http://compbio.charite.de/hpoweb/showterm?id=HP:0000678
Set type: phenotype
Association: gene-phenotype associations by mapping disease genes to disease phenotypes
Measurement: association by data aggregation

Genes (51):
- BBS1 (Bardet-Biedl syndrome 1)
- DSE (dermatan sulfate epimerase)
- BBS4 (Bardet-Biedl syndrome 4)
- ATR (ATR checkpoint kinase)
- NAA10 (N-alpha-acetyltransferase 10, NatA catalytic subunit)
- BBS2 (Bardet-Biedl syndrome 2)
- SMS (spermine synthase)
- TRIM37 (tripartite motif containing 37)
- ARL6 (ARF like GTPase 6)
- NSDHL (NAD(P) dependent 3-beta-hydroxysteroid dehydrogenase NSDHL)
- BBS5 (Bardet-Biedl syndrome 5)
- TRIM32 (tripartite motif containing 32)
- SATB2 (SATB homeobox 2)
- MKS1 (MKS transition zone complex subunit 1)
- CEP290 (centrosomal protein 290)
- BBS7 (Bardet-Biedl syndrome 7)
- MASP1 (MBL associated serine protease 1)
- IFT27 (intraflagellar transport 27)
- FGFR2 (fibroblast growth factor receptor 2)
- TECPR2 (tectonin beta-propeller repeat containing 2)
- BBS12 (Bardet-Biedl syndrome 12)
- MKKS (MKKS centrosomal shuttling protein)
- C12orf57 (chromosome 12 open reading frame 57)
- PLOD1 (procollagen-lysine,2-oxoglutarate 5-dioxygenase 1)
- GRIP1 (glutamate receptor interacting protein 1)
- FBN1 (fibrillin 1)
- ZMPSTE24 (zinc metallopeptidase STE24)
- IL1RAPL1 (interleukin 1 receptor accessory protein like 1)
- FRAS1 (Fraser extracellular matrix complex subunit 1)
- LMNA (lamin A/C)
- ROR2 (ROR family WNT receptor 2)
- TRPS1 (transcriptional repressor GATA binding 1)
- WDPCP (WD repeat containing planar cell polarity effector)
- FGFR1 (fibroblast growth factor receptor 1)
- PLCB4 (phospholipase C beta 4)
- GNAI3 (G protein subunit alpha i3)
- AMER1 (APC membrane recruitment protein 1)
- SETD5 (SET domain containing 5)
- POLD1 (DNA polymerase delta 1, catalytic subunit)
- SCARF2 (scavenger receptor class F member 2)
- DHCR7 (7-dehydrocholesterol reductase)
- BANF1 (barrier to autointegration nuclear assembly factor 1)
- LZTFL1 (leucine zipper transcription factor like 1)
- CBS (cystathionine beta-synthase)
- BBS10 (Bardet-Biedl syndrome 10)
- BBS9 (Bardet-Biedl syndrome 9)
- WNT5A (Wnt family member 5A)
- MED12 (mediator complex subunit 12)
- FREM2 (FRAS1 related extracellular matrix 2)
- TTC8 (tetratricopeptide repeat domain 8)
- CREBBP (CREB binding lysine acetyltransferase)
